Transcription factor: KLF11 (KLF transcription factor 11)
Species: Homo sapiens
Database: ChEA3 tissue library, liver
Content: genes co-expressed with the factor in samples of this tissue

Co-expressed genes (300):
FOXO1, EPB41L4B, PANK1, PLPP3, AGTR1, C6, C8B, KDSR, PLSCR4, N4BP2L1, EDNRB, CP, FAM110C, CD302, F9, ETS2, NADK2, RNF152, C9, MASP1, AADAC, MBL2, ERLIN1, A1CF, CPN1,
IFNAR1, SLC2A2, HOOK1, SLC27A2, DHODH, OSBPL11, CFHR3, ZBTB21, ACSL1, SOCS2, SOWAHC, GYS2, CFH, SUCLG2, SULT2A1, BLNK, HSDL2, CFL2, C8A, PXDC1, SALL1, ADRA1B, SRD5A1, MAT1A, IL1RN,
IGF1, ITIH4, CFHR2, SERPINA10, TAPT1, MBNL2, ZCCHC2, ST3GAL6, NR5A2, ACADM, CLPX, CPN2, SLC30A1, CDC37L1, WDR72, NR1H4, ALAS1, SOCS6, LYVE1, GPHN, GCH1, ARHGEF26, APOF, G6PC1, PCK1,
DEPDC7, TLCD4, SLC35D1, CREBL2, IQGAP2, C1S, YPEL2, C1R, AOX1, ENPEP, LPIN2, GC, PPTC7, MRO, ABCA8, CPEB3, ABCA6, SORL1, MANEA, GK, EVA1A, DUSP10, SLCO1B1, LARP4, ST6GAL1,
SLC25A47, TRIB1, CPT1A, VNN3P, GDF2, SLC13A5, ZNRF2, COLEC10, RETREG1, MICU3, KLF9, HPS5, C9orf72, C4BPB, SLC17A2, CYP2C9, ADRA1A, SEPSECS, KMO, BCO2, PRKAA1, SLC7A2, DMGDH, SLC25A15, SCP2,
MRC1, MMAA, ACOX1, ACADSB, SLC41A2, ASPA, MYO1B, PROS1, TTPA, SLC38A4, DPYD, EHHADH, C2, SLC25A30, PDE3B, CFHR4, GAREM1, HSD17B4, PPARGC1A, F8, MAP3K2, KCND3, CYP39A1, CFI, BHMT2,
NFIA, HGF, OIT3, ACAT1, SCML1, NFIL3, ACADL, AR, TRPM8, SLC25A13, C1RL, PBLD, HMGCS2, SLC22A3, CDO1, LRG1, GCKR, FBXL3, F13B, RANBP3L, ALDH6A1, CYP8B1, MTHFD1, AGMO, SLC9B2,
LARP1B, GNE, XDH, PITPNB, PTPN3, CFHR5, F11, HSD11B1, FAM20A, GLT1D1, CYP2J2, PROX1, HAO1, SERPING1, ABCD3, PCCA, BMPER, RAB27A, KLF12, RORA, LEPR, RUNDC3B, HS3ST3B1, BCKDHB, ALDH5A1,
CPB2, SERPINA11, NNMT, MAN1C1, CTSO, PAH, SERPINC1, HLF, PPM1A, ATL2, SLC35A3, RNF180, HADHB, SLC23A2, MMUT, CXCL2, SLC22A10, ITGA1, ITIH1, ANGPTL6, FNDC3A, CRHBP, CIDEB, CSRNP1, RFFL,
ACOT12, KLF10, ALDOB, FERMT2, GATM, CYP4V2, MPDZ, MTARC2, DUSP16, ABAT, SYBU, SAR1B, SEC24B, RALGAPA2, ARHGAP42, TBX15, C4A, FAM8A1, GADD45B, GHR, SMIM14, LONP2, STAT3, UGP2, SLCO1B3,
ALDH8A1, ITIH3, WWP1, TDO2, ARG1, SETD7, FRMD4B, SLC31A1, CHN2, HP, DBT, PON3, RCAN1, RNFT1, ECM2, NNT, ERN1, ENTPD5, AFM, PON1, PUS10, ALDH2, TMEM170B, ABCC9, RPRD1B,
MCCC2, VWA8, HSD17B13, TRMT11, PIK3C2G, RALGPS2, CYP4F3, PI4K2B, PGM1, CD14, DTX1, PPP2R1B, CYP3A5, SDC4, SHMT1, ADH1B, ABCB4, FHIP2A, SLC25A18, NDFIP1, OSBP, SGK2, TMED5, CFB, CFHR1
